Organism: Homo sapiens
Source: DisGeNET, all sources
Class: Finding

Score 0.1 to 0.3 (6):
- MTOR (mechanistic target of rapamycin kinase)
- KIAA0586 (KIAA0586)
- COG4 (component of oligomeric golgi complex 4)
- IARS2 (isoleucyl-tRNA synthetase 2, mitochondrial)
- CSPP1 (centrosome and spindle pole associated protein 1)
- PHF6 (PHD finger protein 6)

Disease: Cervical spinal canal stenosis
UMLS: C1844925
